Organism: Homo sapiens
Source: ChEA3 tissue library, brain
Content: genes co-expressed with the factor in samples of this tissue

Co-expressed genes (300):
SLC6A3, TH, SLC18A2, ALDH1A1, KLHL1, NTSR1, CHRNA4, TMEM255A, TAFA3, PDZD8, RP11-404K5.2, DRD2, PITX3, SV2C, OR7E28P, CCL5, KCNJ6, PADI1, AC108059.1, MTND4P12, RET, RESP18, AGTR1, GBE1, GUCY2D,
SSTR1, RP11-566K19.5, GOLGA6L7, DDC, RP11-486A14.1, CIMIP2C, MFSD6, BUB3, CHRNB3, SLC35D3, RSPO4, SYNGR3, RP11-546M4.1, SMIM10L2B, NME7, GSG1L, SLC2A13, C5orf63, ATP2A3, RDH12, METTL8P1, FAM43B, PLCXD2, ELAVL2, DNER,
AMYP1, ABTB3, GALNTL6, KANK4, SCOC, ASB5, HNRNPA1P40, NR4A2, CELF4, CDH8, ATP6V0B, ANKRD29, RP11-788M5.3, SYT17, MTRNR2L4, GPX3, SNCG, RP11-217O12.1, PGR, VAT1, LL0XNC01-16G2.1, KCNN3, CCNI2, YIPF4, ABCA7,
KCND3, PID1, ABC13-47488600E17.1, RP11-331G2.6, GLRA3, SLC7A4, CD82, UCHL1, REEP1, RHBDD2, LTBR, ANKRD34C, SNCA, NPNT, SNX10, CDIP1, RP11-392E22.9, MATN3, LRRC14B, PSMC1P13, RSPO2, CEACAMP3, ACHE, CCDC85A, SMIM29,
ECE2, PDE6H, CTXN3, SMIM10L2A, AL354828.2, INMT, SLC10A4, RAB12, DYNC1I1, TTC39A, OR1C1, CYP2S1, RETREG1, OR2T6, MAP1LC3B, RIMS2, CYB5R1, PCDHA13, RNF144B, OCRL, TOX2, FOXA1, PBX1, FOXA2, B4GALT6,
CPEB1, CMAS, MTRNR2L3, EPHA8, VAMP2, KLC1, GCH1, EN2, GOLGA8N, CRACR2B, SLC23A2, DCAKD, CCKAR, CALY, TDRD5, ZAR1, CTAG2, GDPD5, SLC2A6, LPO, FOXD4L6, ACOT7, KRT23, TMCC3, RTL8C,
RCAN2, PCDH17, FBXO2, RAB3C, PLBD2, ATP6V0D1, RIC3, SDR16C5, KRTAP5-7, EBF3, TMEM200C, CPEB3, ARPC4, GP1BB, ZNF385D, GPR26, LYSMD2, RALYL, ANKRD62P1, ARHGDIG, HAGHL, HPGD, PITHD1, ZNF587P1, IGHVII-30-43,
SCG2, KRT86, NDUFA10, PCDH10, AZGP1, RFK, AQP5, SGSM1, SIN3B, RGS6, ATP5F1D, GFRA1, ATP6V1B2, MESP1, CADPS, EHF, APBA1, FAAP20, PHB1P1, CLDN1, DNAJC19P8, HCG27, PPM1J, PDE4A, GABRB1,
RP11-528A10.1, EPDR1, PRKAR2B, RPS23P6, BASP1, PLEKHB2, PCDH15, MARCHF2, CEACAM21, FGF13, CALN1, AC092642.1, LARP1, NDEL1, OSBPL10, FOXH1, MT-CO2, TRAPPC14, CNTN4, NRXN3, RP11-352E6.2, RP5-850E9.3, ATP13A2, CHRNB2, OBP2B,
RERG, ZFAND5, NAP1L5, VN1R93P, THY1, ME1, LUZP2, DNAJC6, SMPX, NPTN, INA, EVL, DPP6, DSG3, GPX4, TLX1, AC255093.2, SLC25A48, OLFM3, AC007679.1, TPGS2, PPP2R1A, KIAA0319, MUC5B, PAGE2B,
GOLGA6L2, CAPNS1, GPR108, SLITRK4, FLCN, BSCL2, ALPK3, COMTD1, MSI2, VAV3, TBC1D9, PIP5K1B, PHYHIPL, ANK1, CEND1, DDA1, TUBB2A, MAP7D2, CCPG1, ACTR10, ATP6V0E2, PGRMC1, VSTM5, FAM120A2P, CCDC92,
ARL8A, RHOQ, FUT8, CHMP1B, PIANP, MSLN, LDHD, TUB, OR5AK3P, EMB, ATP6V0C, CYB561, RTN2, TNFRSF21, AMPD3, OR51A6P, YWHAB, MAP2K4, CEP126, AC013262.1, OR10J8P, CISD1, EIF5A, CTSD, USP35

Transcription factor: EN1 (engrailed homeobox 1)
